# protein serine/threonine phosphatase activity

Organism: Schizosaccharomyces pombe
Source: Gene Ontology annotations
Aspect: molecular function
Evidence codes: EXP inferred from experiment; IBA biological aspect of ancestor; IDA direct assay; IEA electronic annotation; IMP mutant phenotype; ISS sequence or structural similarity; NAS non-traceable author statement

Catalysis of the reaction: protein serine phosphate + H2O = protein serine + phosphate, and protein threonine phosphate + H2O = protein threonine + phosphate.

Genes annotated directly (17):
- nem1 (Nem1-Spo7 phosphatase complex catalytic subunit Nem1): enables, IEA; IBA
- ptc3 (protein phosphatase PP2C catalytic subunit Ptc3): enables, IMP PMID:7859738; IDA PMID:9790950; IEA; IBA
- sds21 (serine/threonine protein phosphatase PP1 catalytic subunit Sds21): enables, IMP PMID:2170029; IEA; IBA
- ppe1 (serine/threonine protein phosphatase PP6 catalytic subunit Ppe1): enables, IEA; IBA
- azr1 (type 2C protein phosphatase Azr1): enables, IBA; ISS (has input coq7) PMID:30267671
- clp1 (Cdc14 family protein phosphatase Clp1): enables, IDA (has input cdc25; part of regulation of mitotic cytokinesis) PMID:15128870; IDA (happens during mitotic telophase; has input clp1; part of positive regulation of exit from mitosis) PMID:16950131; IDA (has input cdc15; occurs in medial cortex; part of positive regulation of mitotic actomyosin contractile ring assembly) PMID:18378776; IDA (has input myo2) PMID:18378776; 18 more
- dis2 (type 1 serine/threonine-protein phosphatase catalytic subunit Dis2): enables, IDA (has input chk1) PMID:14765108; IDA PMID:2170029; EXP (has input dis2) PMID:25487150; IDA PMID:25487150; 8 more
- pzh1 (serine/threonine protein phosphatase Pzh1): enables, IDA PMID:9428701; IEA; IBA
- pph3 (serine/threonine protein phosphatase): enables, EXP (has input rad21; part of negative regulation of sister chromatid cohesion) PMID:28438891; IEA; IBA
- ppa1 (serine/threonine protein phosphatase PP2A catalytic subunit Ppa1): enables, IEA; IBA
- ptc1 (serine/threonine protein phosphatase PP2C catalytic subunit Ptc1): enables, IMP PMID:7859738; IDA PMID:9790950; IEA; IBA
- ptc2 (serine/threonine protein phosphatase PP2C catalytic subunit Ptc2): enables, IMP PMID:7859738; IDA PMID:9790950; IEA; IBA
- ptc4 (mitochondrial serine/threonine protein phosphatase PP2C catalytic subunit Ptc4): enables, IDA PMID:10436019; IEA; IBA
- ppa3 (protein phosphatase type 2A): enables, EXP (has input cdc11) PMID:22119525; IEA; IBA
- SPOM_SPBC3F6.01C (serine/threonine protein phosphatase): enables, IEA; ISS; IBA
- ppa2 (serine/threonine protein phosphatase PP2A catalytic subunit Ppa2): enables, EXP (happens during meiotic anaphase I; has input rec8; part of meiotic centromeric cohesion protection in anaphase I) PMID:16541024; EXP (has input rec8; part of meiotic centromeric cohesion protection in anaphase I) PMID:20383139; IMP (has input taf12; part of negative regulation of transcription by RNA polymerase II; part of negative regulation of conjugation with cellular fusion) PMID:29079657; EXP (happens during meiotic anaphase I; has input rec8; part of meiotic centromeric cohesion protection in anaphase I) PMID:33888556; 2 more
- ssu72 (RNA polymerase II CTD phosphatase Ssu72): enables, IMP (has input stn1) PMID:30796050; IEA

Genes annotated directly: enables, IEA (4):
fcp1 SPOM_SPAC10F6.17C ppb1 rtr1

Shown not to apply (1):
- stp1 (protein tyrosine phosphatase Stp1): enables, IDA PMID:7498507

Complexes and other annotated entities (3):
- Calcineurin complex: enables, NAS PMID:25081204
- Cleavage and polyadenylation specificity factor complex: enables, NAS PMID:33711009
- FAR/SIN/STRIPAK complex: enables, NAS PMID:38865179

Further genes annotated to more specific terms (1):
- psr1 (NLI-interacting factor-like phosphatase Psr1)

Identifier: GO:0004722
Synonyms: serine/threonine specific protein phosphatase activity
Parent terms: is a phosphoprotein phosphatase activity
Child terms with annotated genes: calcium-dependent protein serine/threonine phosphatase activity (1); [pyruvate dehydrogenase (acetyl-transferring)]-phosphatase activity (1); RNA polymerase II CTD heptapeptide repeat phosphatase activity (5); MAP kinase serine/threonine phosphatase activity (2)
